# positive regulation of sphingolipid biosynthetic process

Organism: Candida albicans SC5314
Source: Gene Ontology annotations
Aspect: biological process
Evidence codes: IMP mutant phenotype

Any process that increases the rate, frequency or extent of sphingolipid biosynthesis. Sphingolipid biosynthesis is the chemical reactions and pathways resulting in the formation of sphingolipids, any of a class of lipids containing the long-chain amine diol sphingosine or a closely related base (a sphingoid).

Genes annotated directly (1):
- NCE102 (Nce102p): acts upstream of or within, IMP PMID:35758748

Identifier: GO:0090154
Parent terms: is a positive regulation of lipid biosynthetic process; is a regulation of sphingolipid biosynthetic process
Regulates: positively regulates sphingolipid biosynthetic process
